response to hypoxia (GO:0001666)
Rattus norvegicus, miEAA, GO Annotations indirect mature

microRNAs (60):
rno-miR-203a-3p rno-miR-133a-3p rno-miR-30c-5p rno-miR-34a-5p rno-miR-221-3p rno-miR-181c-5p rno-miR-27b-3p rno-miR-145-5p rno-let-7a-5p rno-miR-338-3p rno-miR-141-3p rno-miR-155-5p rno-miR-29a-3p rno-miR-16-5p rno-miR-21-5p rno-miR-30c-1-3p rno-let-7e-5p rno-miR-206-3p rno-miR-208a-3p rno-miR-190a-5p rno-miR-150-5p rno-miR-1-3p rno-miR-25-3p rno-miR-133a-5p rno-miR-378a-3p
rno-miR-15b-5p rno-miR-664-3p rno-miR-107-3p rno-miR-92b-3p rno-miR-132-3p rno-miR-215 rno-miR-98-5p rno-miR-290 rno-miR-27a-3p rno-miR-292-5p rno-miR-125a-5p rno-miR-342-3p rno-miR-134-5p rno-miR-146a-5p rno-miR-320-3p rno-miR-494-3p rno-miR-222-3p rno-miR-30a-5p rno-miR-29b-1-5p rno-miR-29b-3p rno-let-7d-5p rno-miR-221-5p rno-miR-30e-5p rno-miR-34a-3p rno-miR-200a-3p
rno-miR-10b-5p rno-miR-181a-5p rno-miR-199a-5p rno-miR-344b-1-3p rno-miR-376b-5p rno-miR-208b-3p rno-miR-144-3p rno-miR-9a-5p rno-miR-124-3p rno-miR-433-3p
